Pathway: ketone bodies metabolic pathway
Species: Rattus norvegicus
Database: Rat Genome Database Pathway Ontology annotations
Description: Those metabolic reactions involved in the synthesis, utilization or degradation of ketone bodies. The chemicals acetoacetate, acetone and beta-hydroxybutyrate are collectively known as ketone bodies, although only the first two are ketones. They provide fuel for heart and skeletal muscle and for the brain during starvation. Excessive accumulation of these acidic chemicals leads to dangerous diabetic conditions known as ketoacidosis.
Identifier: PW:0000069
Parent terms: is a fatty acid metabolic pathway
Child terms with annotated genes: ketone bodies biosynthetic pathway (2)
Evidence codes: IEA electronic annotation; ISO sequence orthology

Genes annotated directly (11):
- Aacs (acetoacetyl-CoA synthetase): ISO PMID:15877199
- Acat1 (acetyl-CoA acetyltransferase 1): IEA from KEGG; ISO from SMPDB; ISO PMID:15877199
- Acat2 (acetyl-CoA acetyltransferase 2): IEA from KEGG; ISO PMID:15877199
- Bdh1 (3-hydroxybutyrate dehydrogenase 1): IEA from KEGG; ISO from SMPDB; ISO PMID:15877199
- Bdh2 (3-hydroxybutyrate dehydrogenase 2): IEA from KEGG
- Hmgcl (3-hydroxy-3-methylglutaryl-CoA lyase): IEA from KEGG; ISO from SMPDB; ISO PMID:15877199
- Hmgcs1 (3-hydroxy-3-methylglutaryl-CoA synthase 1): IEA from KEGG
- Hmgcs2 (3-hydroxy-3-methylglutaryl-CoA synthase 2): IEA from KEGG; ISO from SMPDB
- Oxct1 (3-oxoacid CoA transferase 1): IEA from KEGG; ISO from SMPDB; ISO PMID:15877199
- Oxct2a (3-oxoacid CoA transferase 2A): IEA from KEGG
- Oxct2b (3-oxoacid CoA transferase 2B): ISO PMID:11090426
